DTD2 (Homo sapiens): relations recorded in curated interaction databases

DTD2 interacts with APP (BioGRID) [PMID 21832049]; ELAVL1 (BioGRID) [PMID 19322201]; GBP1 (BioGRID) [PMID 35831314]; HDHD2 (BioGRID) [PMID 22939629]; NDUFS3 (BioGRID) [PMID 35831314]; PDLIM7 (BioGRID) [PMID 35831314]; RAB35 (BioGRID) [PMID 35831314]; YTHDC1 (BioGRID) [PMID 34048709].